# Muir-Torre syndrome

Organism: Homo sapiens
Source: Alliance of Genome Resources disease annotations
Evidence codes: IAGP association of genotype and phenotype; IEA electronic annotation

A Lynch syndrome that is characterized by a propensity to develop cancers of the gastrointestinal tract, genitourinary tract, and skin that has material basis in mutations in DNA mismatch repair genes.

Associated genes (3):
- MLH1 (mutL homolog 1): implicated, IAGP
- MSH2 (mutS homolog 2): implicated, IAGP
- FHIT (fragile histidine triad diadenosine triphosphatase): implicated via orthology, IEA based on Fhit (Mmu)

Identifier: DOID:0050465
Synonyms: CUTANEOUS SEBACEOUS NEOPLASMS AND KERATOACANTHOMAS, MULTIPLE, WITH GASTROINTESTINAL AND OTHER CARCINOMAS; MRTES; Muir-Torré syndrome
Parent terms: is a hereditary nonpolyposis colorectal cancer type 2; is a sebaceous gland neoplasm; is a Genetic Skin Diseases
